# PD034514

Organism: Homo sapiens
Source: Probes & Drugs

Targets (6):
- GMNN (geminin DNA replication inhibitor): biochemical pActivity 5.55
- MAPT (microtubule associated protein tau): biochemical pActivity 7.6
- PNMT (phenylethanolamine N-methyltransferase): biochemical pActivity 5.13
- PMP22 (peripheral myelin protein 22): biochemical pActivity 4.32
- KDM4E (lysine demethylase 4E): biochemical pActivity 4.6
- LMNA (lamin A/C): biochemical pActivity 5.55
